Organism: Homo sapiens
Source: ChEA3 tissue library, circulatory
Content: genes co-expressed with the factor in samples of this tissue

Co-expressed genes (300):
TMEM254 SMUG1 SBDSP1 PDZD11 DIABLO TSTD3P LRRC8E SNUPN PRUNE1 ANXA7 PRKAG1 LYRM9 HAX1 POLR1E KYAT3 TMCO1 AAR2 NDUFAF2 ALKBH2 MRM2 ODAD4 TRMO ZCCHC17 NDUFS4 DAP3
TTC8 OPN1SW OSCP1 TIMMDC1 SWI5 VPS25 THG1L BCL2L2-PABPN1 CHCHD5 CFAP263 DEPDC7 LRRC42 PIGU PIGV MOCS2 TYW2 TXNDC12 PFDN4 BBOF1 PPP1R7 COX7A2L CCDC74A CHMP2A SARS1 COPS7A
LNP1 ALG3 SYNC FXR2 ZFPL1 BBS4 RAB42 PARK7 ZKSCAN8P1 RPL26L1 SMIM10L1 MEA1 CFAP300 SLC39A6 DLG3 REXO2 IFT43 CETN2 AIFM2 SLC39A3 DNAI3 SUPT4H1 PTPMT1 C1orf122 IFT57
POLR3B TLCD1 AMZ2 PRDX5 RGS10 NIT2 FUNDC1 HMBS RGS20 SEMA4F BNIP1 MTMR11 ZNF18 YBEY LACTB2 C22orf46P SDC4 SUCLG1 RPL27 BTN2A1 THOC7 HOXC9 PSMD8 TMEM53 NIF3L1
SNRNP25 DHDDS TXNRD3 TSR2 CLBA1 SAYSD1 TTC12 MRPL24 DAW1 KCTD7 MANBAL PIERCE2 MRPL40 DCAF4 HCCS ANG CDKN2A ZNF155 TMEM203 ZBED11 TPI1P1 CCDC74B H2BC20P POP5 RAB34
TMEM14B ATP6V1E2 TOR1B CBX8 EOLA1 TCFL5 TMEM267 STX18 ELOA ENOX2 ZNF239 APTX ERI3 AK8 SLC66A1LP BTF3L4P2 DYNLRB1 LANCL2 FAP PRADC1 SNRNP27 BOLA3 CHST10 EEF1D AC241585.1
RAB40B EOLA2 ATPSCKMT TEN1 DPCD MAP6D1 GLE1 RP11-195F19.5 DNASE2 AADAT COMMD9 PPP1R11 HDDC2 TOM1L1 MLF2 FUOM NRBF2 SNX24 BLVRA FASTKD5 PEMT PIGT FBXO4 POLE4 TMEM14C
MSTO1 SATB2 FECH BRSK1 MINPP1 PRR13 MRPS9 TMEM198 DCTD PYM1 TMEM9 PCCB CISD3 RP3-461F17.3 NCDN ZCRB1 IFT25 DTD1 AIMP1 ZNF622 S100A6 ERLEC1P1 POLR2K RP11-43F13.1 DNAJC25
SLC25A20 APLP1 MRPL58 NTMT1 COQ10B MICOS13 NAT9 PPIB SLC25A17 FKBP2 SEMA3E ELK1 FASTKD3 DRAP1 LSM1 ZNF174 LRRC23 CFAP53 GLT8D2 THYN1 ITM2C CYB561D1 WDR54 NENF SMN2
ARPC3 TRAPPC2L PEX12 SALL1 PSMC4 METTL1 PHKG2 TIMM10 MED8 SRA1 LCMT1 RTF2 EXOSC4 SLC35H1 RP11-673C5.1 ATG13 MRPL13 AGA ZNF497 PMM1 SSH3 SEC61G PSMA6 DDX47 ITPA
MRPS26 EPS8L2 MYH15 ZFP69 NME2 PRR16 HDAC3 CFAP298 EXO5 ZNF212 B9D1 ACOT2 CHEK2 DNAJC1 FKBP9 PSMG3 CNNM4 MEAF6 MRPL49 DGUOK MRPS23 NDUFAF1 TSFM CENPS OTUB2
CLP1 SLC35B2 NXT2 IDH3G MPZL1 PCMT1 AC107982.4 RARS2 NRSN2 ARFIP2 SELENOM KHDC1 DERL1 KAT14 ATP6V1E1 FAM86DP AC098614.2 NME1 MAGEF1 TMEM117 NLRP3P1 POPDC3 TPM2 MPV17L2 JKAMP

Transcription factor: ZSCAN32 (zinc finger and SCAN domain containing 32)
